Set: MP_ABNORMAL_CEREBELLAR_GRANULE_CELL_MORPHOLOGY
Species: Mus musculus
Database: MSigDB 2026.2.Mm, Mammalian Phenotype Ontology
Description: any structural anomaly of the small neurons of the cerebellar granule cell layer that send parallel fibers to the upper molecular layer, where they synapse with Purkinje cell dendrites
Exact source: MP:0004098

Members (46):
- Hivep2 (human immunodeficiency virus type I enhancer binding protein 2)
- Plxna2 (plexin A2)
- Lgi1 (leucine-rich repeat LGI family, member 1)
- Tubb4a (tubulin, beta 4A class IVA)
- Rpl27a (ribosomal protein L27A)
- Cntn1 (contactin 1)
- Psap (prosaposin)
- Nr1d1 (nuclear receptor subfamily 1, group D, member 1)
- Wdr81 (WD repeat domain 81)
- Sorcs2 (sortilin-related VPS10 domain containing receptor 2)
- Scn8a (sodium channel, voltage-gated, type VIII, alpha)
- Grid2 (glutamate receptor, ionotropic, delta 2)
- Pomk (protein-O-mannose kinase)
- Atm (ataxia telangiectasia mutated)
- Atp2b2 (ATPase, Ca++ transporting, plasma membrane 2)
- Sema4c (sema domain, immunoglobulin domain (Ig), transmembrane domain (TM) and short cytoplasmic domain, (semaphorin) 4C)
- Htra2 (HtrA serine peptidase 2)
- Pura (purine rich element binding protein A)
- Unc5c (unc-5 netrin receptor C)
- Abl1 (Abl proto-oncogene 1, non-receptor tyrosine kinase)
- Lyst (lysosomal trafficking regulator)
- Cacna1a (calcium channel, voltage-dependent, P/Q type, alpha 1A subunit)
- Aifm1 (apoptosis-inducing factor, mitochondrion-associated 1)
- Cstb (cystatin B)
- Astn1 (astrotactin 1)
- Adgrg1 (adhesion G protein-coupled receptor G1)
- Kndc1 (kinase non-catalytic C-lobe domain (KIND) containing 1)
- Kcnj6 (potassium inwardly-rectifying channel, subfamily J, member 6)
- Clcc1 (chloride channel CLIC-like 1)
- Tnik (TRAF2 and NCK interacting kinase)
- Gm2a (GM2 ganglioside activator protein)
- Nfia (nuclear factor I/A)
- Akt3 (Akt serine/threonine kinase 3)
- Tmem176b (transmembrane protein 176B)
- Prkab1 (protein kinase, AMP-activated, beta 1 non-catalytic subunit)
- Cdk5r1 (cyclin dependent kinase 5, regulatory subunit 1)
- Pou1f1 (POU domain, class 1, transcription factor 1)
- Pax6 (paired box 6)
- Nfib (nuclear factor I/B)
- Rora (RAR-related orphan receptor alpha)
- Afg3l2 (AFG3-like AAA ATPase 2)
- Usp14 (ubiquitin specific peptidase 14)
- Apc2 (APC regulator of WNT signaling pathway 2)
- Plxnb2 (plexin B2)
- Pdyn (prodynorphin)
- Ten1 (TEN1 telomerase capping complex subunit)
